Disease: Hypoxia
Species: Homo sapiens
Database: DisGeNET, all sources
UMLS: C0242184
Class: Pathologic Function

Score 0.3 or more (33):
ACADVL, ACTB, ADK, AHCY, ALDOB, APOA1, ATF4, ATP5F1B, BDNF, CA9, CPA2, CS, CTRB1, SARDH, EGR1, ESD, GAPDH, GNAS, MPO, NME1, NOS1, NOS3, NPPA, PCK2, PDYN,
PLAT, POMC, RPS2, RPS14, SOD2, TFPI, TKT, ALDH1L1

Score 0.1 to 0.3 (26):
ASL, ASS1, ATP5F1A, CASP3, CASR, GRIN2B, HP, HSF1, HSPD1, HTR2A, ITPR1, MB, MME, NAP1L1, NAP1L4, NPPC, OXTR, SERPINF1, PGF, RAD51, CCL2, SLC6A4, SOD1, STAT5B, DGKZ,
KDM3A
